# STK40 (serine/threonine kinase 40)

Organism: Homo sapiens
Source: KEA3, HIPPIE library
Content: binding partners from HIPPIE

Interacting proteins (48):
MAP7, NEDD4L, JUN, MAPK6, ATF6, RUVBL2, CNOT12, EPS15, MAPKAPK5, BAG3, NFIL3, HSPA4L, HSPA4, TAB1, NFATC3, DYNC1H1, ETV5, POLA2, PPP6R1, ETV1, CCT5, TINAG, FOS, ADAMTS13, JUNB,
TRIB2, COP1, RCN2, COPS6, OBI1, PPM1B, APP, BAG2, DNAJA1, KIAA0232, TRIB1, ZNF397, FOSL2, CNOT1, PPP6C, CAMSAP3, MTCL1, SNX11, PPP6R3, FKBP5, TRIB3, LRRK2, DET1
